ALLC (Homo sapiens): relations recorded in curated interaction databases

ALLC interacts with GLI1 (IntAct/BioGRID) [PMID 25609649]; NEK4 (IntAct/BioGRID) [PMID 25798074].